Gene list: Gastrinoma
Species: Homo sapiens
Database: Enrichr library DisGeNET
Set type: genes associated with a disease
Resource: https://www.disgenet.org

Genes (31):
- CD44 (CD44 molecule (IN blood group))
- EGF (epidermal growth factor)
- IGFBP1 (insulin like growth factor binding protein 1)
- CDKN2D (cyclin dependent kinase inhibitor 2D)
- SMAD4 (SMAD family member 4)
- POTEF (POTE ankyrin domain family member F)
- ERBB2 (erb-b2 receptor tyrosine kinase 2)
- SST (somatostatin)
- SSTR5 (somatostatin receptor 5)
- CASR (calcium sensing receptor)
- SCT (secretin)
- CDKN2B (cyclin dependent kinase inhibitor 2B)
- CDH1 (cadherin 1)
- GAST (gastrin)
- NMB (neuromedin B)
- MEN1 (menin 1)
- APC (APC regulator of Wnt signaling pathway)
- ACTB (actin beta)
- HGF (hepatocyte growth factor)
- BBS2 (Bardet-Biedl syndrome 2)
- CHGA (chromogranin A)
- TP53 (tumor protein p53)
- GRP (gastrin releasing peptide)
- EGFR (epidermal growth factor receptor)
- GRPR (gastrin releasing peptide receptor)
- NMBR (neuromedin B receptor)
- SCTR (secretin receptor)
- MET (MET proto-oncogene, receptor tyrosine kinase)
- CDKN2A (cyclin dependent kinase inhibitor 2A)
- IGF1R (insulin like growth factor 1 receptor)
- IGF1 (insulin like growth factor 1)
